GO term: protein export from nucleus
Species: Saccharomyces cerevisiae S288C
Database: Gene Ontology annotations
Description: The directed movement of a protein from the nucleus into the cytoplasm.
Identifier: GO:0006611
Synonyms: protein export from cell nucleus; protein export out of nucleus; protein transport from nucleus to cytoplasm; protein-nucleus export
Parent terms: is a intracellular protein transport; is a nuclear export
Aspect: biological process
Evidence codes: IBA biological aspect of ancestor; IDA direct assay; IEA electronic annotation; IGI genetic interaction; IMP mutant phenotype; IPI physical interaction

Genes annotated directly (14):
- BCP1 (protein-transporting protein BCP1): involved in, IMP PMID:12912920
- CRM1 (exportin CRM1): acts upstream of or within, IMP (has input SGD:S000218071) PMID:33481703 | involved in, IMP PMID:9323132; IEA
- CSE1 (importin-alpha export receptor): involved in, IGI with SRP1 PMID:9857050; IPI with SRP1 PMID:9857050; IBA
- GSP1 (Ran GTPase GSP1): involved in, IBA
- GSP2 (Ran GTPase GSP2): involved in, IBA
- MSN5 (karyopherin MSN5): involved in, IDA PMID:12697814; IMP PMID:23716718; IDA PMID:9853758; IEA
- NUP120 (Nup120p): involved in, IMP PMID:8557736; IBA
- NUP159 (FG-nucleoporin NUP159): involved in, IMP PMID:17347149; IBA
- NUP2 (nucleoporin NUP2): involved in, IGI with SRM1 PMID:10542277; IGI with SRP1 PMID:10542277; IMP PMID:10542277; IMP PMID:10725229; 3 more
- NUP60 (FG-nucleoporin NUP60): involved in, IMP PMID:11535617
- NUP82 (linker nucleoporin NUP82): involved in, IMP PMID:15294903; IMP PMID:17347149; IBA
- SAC3 (Sac3p): involved in, IMP PMID:10716708
- UBS1 (Ubs1p): involved in, IMP PMID:10991951
- YRB2 (Yrb2p): involved in, IMP PMID:9636166; IBA; IEA
